Organism: Homo sapiens
Source: MSigDB 2026.2.Hs, Human Phenotype Ontology

Members (6):
- DNAH12 (dynein axonemal heavy chain 12)
- ATG4D (autophagy related 4D cysteine peptidase)
- CFAP54 (cilia and flagella associated protein 54)
- AK9 (adenylate kinase 9)
- NUP210L (nucleoporin 210 like)
- CFAP57 (cilia and flagella associated protein 57)

Gene set: HP_LOW_SEMEN_VOLUME
Low semen volume. Volume of semen in ejaculate below the lower limit of normal. This finding can be ascertained by semen analysis. Comment: Sperm are produced within the testis, in the process of spermatogenesis, then travel through the male reproductive tract (the seminiferous tubules, epididymis, vas deferens, prostate and urethra). As the sperm travel, seminal fluid is added from the seminal vesicles, prostate, testis and epididymis and periurethral glands. The function of the ejaculate is to transport sperm into the female genital tract and to provide a suitable environment for sperm survival during this transit. []
Exact source: HP:6000135
